Compound: clofibrate
Species: Homo sapiens
Database: DSigDB
Evidence: approved drug, ChEMBL activity

Targets (8):
- CYP3A4 (cytochrome P450 family 3 subfamily A member 4): Potency 10000.0 nM
- JUN (Jun proto-oncogene, AP-1 transcription factor subunit)
- CDK1 (cyclin dependent kinase 1)
- CYP2C19 (cytochrome P450 family 2 subfamily C member 19)
- CYP2D6 (cytochrome P450 family 2 subfamily D member 6 (gene/pseudogene))
- TP53 (tumor protein p53)
- CYP1A2 (cytochrome P450 family 1 subfamily A member 2): AC50 12589.2 nM
- CFL1 (cofilin 1)
